autosomal recessive intellectual developmental disorder 51
Xenopus tropicalis, Alliance of Genome Resources disease annotations

An autosomal recessive intellectual developmental disorder that has material basis in homozygous mutation in the HNMT gene on chromosome 2q22.

Identifier: DOID:0081214
Synonyms: INTELLECTUAL DISABILITY, AUTOSOMAL RECESSIVE 51; Mental Retardation, Autosomal Recessive 51; MRT51
Parent terms: is a autosomal recessive intellectual developmental disorder
Evidence codes: IEA electronic annotation

Associated genes (1):
- hnmt (histamine N-methyltransferase): implicated via orthology, IEA based on HNMT (Hsa)
